Organism: Homo sapiens
Source: Alliance of Genome Resources disease annotations
Evidence codes: IAGP association of genotype and phenotype

Associated genes (1):
- MYO18B (myosin XVIIIB): implicated, IAGP

Disease: Klippel-Feil syndrome 4
A Klippel-Feil syndrome that has material basis in homozygous mutation in the MYO18B gene on chromosome 22q12.
Identifier: DOID:0080592
Synonyms: KFS4; Klippel-Feil anomaly-myopathy-facial dysmorphism syndrome; Klippel-Feil syndrome 4, autosomal recessive, with myopathy and facial dysmorphism; Klippel-Feil syndrome 4, autosomal recessive, with nemaline myopathy and facial dysmorphism; MYO18B-related condition; MYO18B-RELATED DISORDERS
Parent terms: is a autosomal recessive disease; is a Klippel-Feil syndrome; is a nemaline myopathy; is a Craniofacial Abnormalities
